Phenotype: Carpal synostosis
Species: Homo sapiens
Database: Human Phenotype Ontology gene annotations
Description: Synostosis (bony fusion) involving one or more bones of the carpus (scaphoid, lunate, triquetrum, trapezium, trapezoid, capitate, hamate, pisiform).
Identifier: HP:0009702
Synonyms: Carpal bone fusion; Carpal fusion; Fused carpal bones; Fusion of carpal bones; Synostosis involving the carpal bones
Parent terms: is a Abnormal carpal morphology; is a Synostosis involving bones of the hand; is a Synostosis of carpals/tarsals
Child terms with annotated genes: Capitate-hamate fusion (13); Synostosis of carpal bones (26); Partial fusion of carpals (1)

Genes with this phenotype in their diseases (18):
- B3GALT6 (beta-1,3-galactosyltransferase 6): Ehlers-Danlos syndrome, spondylodysplastic type, 2 (OMIM:615349, 2/14); spondyloepimetaphyseal dysplasia with joint laxity, type 1, with or without fractures (OMIM:271640, 1/5)
- BMPR1B (bone morphogenetic protein receptor type 1B): acromesomelic dysplasia 3 (OMIM:609441, 1/1)
- CHSY1 (chondroitin sulfate synthase 1): temtamy preaxial brachydactyly syndrome (OMIM:605282)
- COL27A1 (collagen type XXVII alpha 1 chain): Steel syndrome (OMIM:615155, 2/2)
- FGFR3 (fibroblast growth factor receptor 3): Muenke syndrome (ORPHA:53271, frequent)
- FLNA (filamin A): Otopalatodigital syndrome type 2 (ORPHA:90652, occasional)
- FLNB (filamin B): spondylocarpotarsal synostosis syndrome (OMIM:272460); Spondylocarpotarsal synostosis (ORPHA:3275, frequent)
- GDF5 (growth differentiation factor 5): multiple synostoses syndrome 2 (OMIM:610017)
- HOXA13 (homeobox A13): hand-foot-genital syndrome (OMIM:140000, 1/1)
- HOXD13 (homeobox D13): syndactyly type 5 (OMIM:186300)
- MAP3K7 (mitogen-activated protein kinase kinase kinase 7): cardiospondylocarpofacial syndrome (OMIM:157800, 4/5)
- MYH3 (myosin heavy chain 3): contractures, pterygia, and spondylocarpotarsal fusion syndrome 1A (OMIM:178110); Spondylocarpotarsal synostosis (ORPHA:3275, frequent)
- NOG (noggin): tarsal-carpal coalition syndrome (OMIM:186570, frequent); brachydactyly type B2 (OMIM:611377, 10/10); multiple synostoses syndrome 1 (OMIM:186500); 1 more
- PAX3 (paired box 3): Waardenburg syndrome type 3 (OMIM:148820)
- POR (cytochrome p450 oxidoreductase): Antley-Bixler syndrome with genital anomalies and disordered steroidogenesis (OMIM:201750)
- RBM8A (RNA binding motif protein 8A): thrombocytopenia-absent radius syndrome (OMIM:274000)
- RECQL4 (RecQ like helicase 4): Baller-Gerold syndrome (OMIM:218600)
- SALL4 (spalt like transcription factor 4): IVIC syndrome (OMIM:147750, 8/19)

Genes in whose patients this phenotype was looked for and not seen (1):
- FLNA : frontometaphyseal dysplasia 1 (OMIM:305620, 0/9)

Further genes annotated to more specific terms (20):
- APC (APC regulator of Wnt signaling pathway)
- ATP7A (ATPase copper transporting alpha)
- BHLHA9 (basic helix-loop-helix family member a9)
- BPNT2 (3'(2'), 5'-bisphosphate nucleotidase 2)
- DYNC2LI1 (dynein cytoplasmic 2 light intermediate chain 1)
- ESCO2 (establishment of sister chromatid cohesion N-acetyltransferase 2)
- EVC (EvC ciliary complex subunit 1)
- EVC2 (EvC ciliary complex subunit 2)
- FGFR2 (fibroblast growth factor receptor 2)
- GLI1 (GLI family zinc finger 1)
- LMBR1 (limb development membrane protein 1)
- LRP4 (LDL receptor related protein 4)
- MACROH2A1 (macroH2A.1 histone)
- NXN (nucleoredoxin)
- PITX1 (paired like homeodomain 1)
- PRKACA (protein kinase cAMP-activated catalytic subunit alpha)
- PRKACB (protein kinase cAMP-activated catalytic subunit beta)
- ROR2 (ROR family WNT receptor 2)
- SHH (sonic hedgehog signaling molecule)
- SMOC1 (SPARC related modular calcium binding 1)
